GO term: protein localization to kinetochore
Species: Canis lupus familiaris
Database: Gene Ontology annotations
Description: Any process in which a protein is transported to, or maintained at, the kinetochore.
Identifier: GO:0034501
Synonyms: protein localisation to kinetochore
Parent terms: is a protein localization to chromosome, centromeric region; is a protein localization to condensed chromosome
Child terms with annotated genes: chromosome passenger complex localization to kinetochore (1); protein localization to kinetochore involved in kinetochore assembly (1)
Aspect: biological process
Evidence codes: IBA biological aspect of ancestor; IEA electronic annotation

Genes annotated directly (4):
- KNL1 (kinetochore scaffold 1): involved in, IEA; IBA
- CHAMP1 (chromosome alignment maintaining phosphoprotein 1): involved in, IBA; IEA
- MTBP (MDM2 binding protein): involved in, IBA; IEA
- SPDL1 (spindle apparatus coiled-coil protein 1): involved in, IEA; IBA

Genes annotated directly: involved in, IEA (5):
- CDK1 (cyclin dependent kinase 1)
- ZWILCH (zwilch kinetochore protein)
- IK (IK cytokine)
- TTK (TTK protein kinase)
- ZW10 (zw10 kinetochore protein)

Further genes annotated to more specific terms (2):
KNTC1, RCC2
